IME1 (transcription factor IME1)
Saccharomyces cerevisiae, TFLink, small- and large-scale evidence

Targets (103):
HOP1, ASP3-1, SSU1, DCR2, REC114, YCG1, TAN1, RAD55, PTR2, TY1B-OL, LPX1, GCN3, IME4, VNX1, UME6, SPS1, CAF120, BAT2, TY1B-GR3, SGA1, SOR1, TY2B-OR1, TY2B-OR2, ENA2, HAL9,
SRP1, TY1B-H, UBX2, YRF1-6, PTR3, MER1, TY2A-F, MCH4, CDC5, ARP5, MMS1, MSN2, YRF1-7, ASP3-4, RPB4, MOT3, RIX7, ATG31, YCK1, AKR2, TIR1, YOX1, CLF1, UFE1, PGS1,
KRE29, RPD3, IME2, ALT1, INO1, SWI1, TY1B-PR2, DIT1, TY2B-GR2, SMC2, REC102, TIM44, WHI2, SPO1, IME1, PMP1, ASP3-2, RPS13, SPO11, TY1B-PL, TY1B-DR6, MDM20, TY1B-MR1, CBP2, TY1B-LR1,
TSC10, HOL1, CLB5, TFC8, PDH1, AGA1, HIR2, SEG1, SPS2, NDT80, MSA1, IZH4, NCR1, ITR2, MUB1, GRS1, ATG14, SCD5, SSY1, YME1, SVL3, MSH5, NDC80, ADH7, TY2B-DR1,
SPO13, VTI1, TY1A-ML1
